Organism: Homo sapiens
Source: Harmonizome dataset Kinase Library Serine Threonine Kinome Atlas
Set type: kinase
Association: substrate-kinase associations from high-thorughput phosphoproteomics data
Measurement: protein phosphorylation by PSPA

Genes (100):
HIRIP3, REPS1, DAPP1, LMO7, AGTPBP1, ACVR1B, ELMO2, LYST, SON, HMGCR, PLIN5, KCNJ2, TTN, KMT2C, LUZP1, DPYSL2, TERF1, STX8, SGO2, TGFBR1, SH3RF3, ZNF618, PTGER4, RALGAPA2, ARPC1B,
KALRN, EXPH5, ITPR2, ARHGAP15, TUBA4A, CCND1, RPS7, SF3B1, RIC1, PLN, UBE4B, DNMBP, GPATCH8, KCNAB2, TERF2IP, FGD5, SLC6A4, YES1, CLTA, EEF2, GPR161, PRRG4, FYN, KCNAB1, PHIP,
SORBS3, COPS5, DOCK2, CHERP, ZNF624, CAMK2G, EPRS1, SUPT16H, KNL1, RACK1, MYBBP1A, MAP3K20, FGR, RAN, RPL18A, CNR1, TUBA1C, TUBA1B, ANAPC1, PSMD11, CARMIL2, ZNF516, PLD2, TSLIG3A, FLNA,
PREX1, BIN2, EIF3CL, UBR5, GSTP1, FAM114A2, NXF1, KCNK18, ZNF391, GIT2, PRDX5, NUP133, PPL, EIF3C, SLC14A2, TUBA8, ZC3H13, SBDS, PAG1, RAB3IL1, TFIP11, SEC11C, DDX39A, BLVRA, TSC2

Gene list: IRAK1
interleukin-1 receptor-associated kinase 1. This gene encodes the interleukin-1 receptor-associated kinase 1, one of two putative serine/threonine kinases that become associated with the interleukin-1 receptor (IL1R) upon stimulation. This gene is partially responsible for IL1-induced upregulation of the transcription factor NF-kappa B. Alternatively spliced transcript variants encoding different isoforms have been found for this gene. [provided by RefSeq, Jul 2008] (NCBI Entrez Gene Database, 3654)
